# Abnormal hemoglobin finding

Organism: Homo sapiens
Source: DisGeNET, all sources
Class: Finding

Score 0.1 to 0.3 (9):
ATRX, EPOR, GATA1, HBA1, HBA2, HBB, HBD, HBG1, MPL

UMLS: C0349705
